Organism: Homo sapiens
Source: Enrichr library Rummagene transcription factors
Set type: gene sets mined from supplementary tables of open-access papers
Resource: https://rummagene.com/

Genes (505):
AASDHPPT, ABCB6, ABI2, ACACB, ACIN1, ACP1, ACP3, ACTN2, ACTR6, ADH5, ADRA2C, ADRB3, AGPAT3, AHCY, AIMP1, AKAP7, AKAP8L, ALX3, AMACR, AMMECR1, ANP32A, ANP32CP, APEX1, ARHGAP19, ARHGEF6,
ARMC8, ASIC2, ASRGL1, ATAD2, ATP13A2, AURKA, AURKB, BACE2, BAMBI, BCCIP, BGLAP, BIRC5, BLM, BLMH, BRD1, BUB1, C5, CAB39, CACNB2, CAD, CAPRIN1, CAV1, CAV2, CBX5, CCK,
CCNB2, CCND2, CCNF, CCP110, CD83, CDC20, CDC45, CDC6, CDC7, CDCA3, CDCA8, CDH11, CDH4, CDH8, CDK14, CDKN3, CDS1, CDT1, CEBPB, CELSR2, CENPA, CENPM, CENPN, CEP55, CEP85,
CES1, CES1P1, CHAF1A, CHAF1B, CHEK1, CHORDC1, CITED2, CLCN3, CLDN1, CLEC11A, CLSTN2, CNOT1, CPVL, CRLF3, CS, CSE1L, CSPG5, CSTF1, CSTF2, CTPS1, CUL1, CYRIA, DAPK1, DAPK2, DARS1,
DBF4, DBN1, DCLRE1A, DCLRE1B, DCP2, DDX46, DEPDC1, DHX9, DIMT1, DKC1, DLG2, DLGAP5, DMAC2L, DNAAF5, DNAJA3, DNAJC11, DNAJC12, DNMT1, DONSON, DTYMK, DUS1L, DUS4L, DYRK3, E2F5, ECT2,
EFNB1, EGR2, EIF2B5, EIF3B, EIF5B, ELAVL1, EPB41, EPHB3, ERI2, EXO1, EXOSC2, EXOSC8, EXT1, EZH2, FADD, FADS1, FANCA, FANCI, FBL, FCGRT, FDX1, FEN1, FKBP4, FLI1, FLRT2,
FNBP1, FOLH1, FOLH1B, FOXM1, FUCA1, FZD1, GALNT7, GART, GAS1, GATA2, GCH1, GGA2, GLCE, GLG1, GLS, GMFB, GMNN, GMPS, GNAI3, GNL2, GNL3, GNPAT, GPSM3, GRK5, GSR,
GSTM1, GSTM2, GSTM4, GSTM5, GTSE1, HAP1, HELLS, HEXIM1, HIBCH, HIGD2A, HIGD2B, HIP1R, HIPK1, HMGB3, HMGCR, HMGN1, HMGN5, HNRNPA1, HNRNPA1L2, HNRNPA1L3, HNRNPD, HOOK1, HS2ST1, HSPA14, HSPH1,
ICMT, ID2, IDH3B, IL1RAP, ILF3, IPO4, IRS2, ISL1, ITGB3BP, IVNS1ABP, JAK1, KDM5B, KDSR, KHDRBS1, KHK, KIF14, KIF15, KIF2C, KIFC3, KMO, LAMB3, LANCL1, LBR, LDB2, LMNB1,
LRIG1, LSM2, LSM4, LUC7L3, LY96, MACROH2A2, MAD2L1BP, MAP3K15, MAPRE1, MAPT, MCM10, MCM4, MCM5, MCM7, MDC1, MDFI, MEIS1, MEN1, METTL17, MKI67, MKKS, MNS1, MPHOSPH6, MRPL1, MRPL19,
MRPL35, MRPL39, MRPL42, MRPS14, MRPS27, MRPS31, MRPS7, MSC, MSH6, MSX1, MTHFD1, MTMR4, MTX1, MYD88, MYO10, MYOM2, NAA30, NAP1L1, NASP, NBN, NCAPH, NCKAP1L, NDC1, NDUFS2, NDUFS6,
NEK4, NELFCD, NELFE, NELL2, NEO1, NET1, NFATC2IP, NFYA, NGDN, NGFR, NIF3L1, NKX2-2, NMI, NOL8, NOL9, NOP56, NPY1R, NPY5R, NR0B1, NRG1, NSD2, NUDT1, NUDT10, NUDT11, NUP107,
NUP155, NUP205, NUP37, NUP50, NUP58, NUP85, NUP88, NXT2, OLFM1, ORC1, ORC2, PA2G4, PABPN1, PADI2, PAICS, PAPOLA, PASK, PATZ1, PAXIP1, PBX1, PBX2, PCCA, PCDH17, PDHA1, PDIA5,
PDSS1, PEG3, PFAS, PFKP, PHGDH, PITRM1, PKNOX1, PLK1, PMPCA, POLA2, POLD3, POLE2, POP1, POU3F1, POU4F2, PPFIA3, PPIF, PPM1G, PPP1CC, PPP1R1A, PPP2R2A, PPP6C, PRC1, PRDX3, PRIM1,
PRKCB, PRMT1, PRRX1, PRUNE1, PSMA3, PSME3, PSRC1, PTBP1, PTGER3, PTPN13, PTPN14, PTTG1IP, PXMP2, R3HDM1, RAD51, RAD51AP1, RAD51C, RAD54B, RAE1, RAN, RANBP1, RAP1GAP, RBBP8, RBM17, RBMX,
RCC1, RCHY1, RCOR1, RELA, RFC1, RFC3, RFC5, RGL1, RHOH, RIDA, RMI1, RNASEH1, RNASEH2A, RNF44, RPA2, RPIA, RPL13, RRM1, RRP1B, RSBN1, RUNX3, RXYLT1, RYBP, SAG, SALL2,
SDHB, SEH1L, SERBP1, SERPINB8, SFPQ, SH2B3, SH3GL3, SHMT2, SIRPA, SKIC2, SKP2, SLBP, SLC17A7, SLC1A4, SLC20A1, SLC24A3, SLC25A21, SLC37A4, SLC39A4, SLC43A1, SLC5A6, SMAD6, SMARCC1, SMC2, SMC4,
SMOX, SNRPA1, SORD, SOX11, SPAG5, SPATA13, SRPK1, SRPK2, SRR, SRRM1, SRSF1, SRSF3, SRSF7, SSH1, SSRP1, SSX1, SSX2, SSX2B, SSX3, SSX4, SSX4B, SSX5, SSX6P, SSX7, SSX8P,
SSX9P, STEAP1, STEAP1B, STK32B, SUMO1, SUZ12, SYT1, TACC3, TAF5, TARDBP, TBC1D15, TCERG1, TCF3, TCP1, TFAP2B, TIA1, TIMELESS, TMEM131, TMEM47, TMEM70, TMEM97, TMPO, TNNT1, TNS1, TOP2A,
TPX2, TRA2B, TRHDE, TRIB1, TRIM2, TRUB1, TSN, TYMS, UAP1, UBE2V2, UMPS, UNC13B, UPF3B, USP1, USP20, USP31, USP33, USP9Y, VEGFA, WASF1, WDHD1, WDR12, WDR47, WDR77, XDH,
XPO7, YPEL5, ZDHHC3, ZNF106, ZNF467

Gene list: PMC3255547-supp 007401 DMM007401TableS6.xls-EWS-FLI1 signatures-Unnamed 1 FLI1
Study: PMC3255547
